Disease: Tonne-Kalscheuer syndrome
Species: Mus musculus
Database: Alliance of Genome Resources disease annotations
Description: A syndromic X-linked intellectual disability characterized by global developmental delay, impaired intellectual development, speech delay, and behavioral abnormalities in most patients and variable congenital anomalies in some patients that has material basis in mutation in the RLIM gene on chromosome Xq13.2.
Identifier: DOID:0112042
Synonyms: intellectual developmental disorder with or without hand and foot anomalies, genital anomalies, or congenital diaphragmatic hernia; INTELLECTUAL DISABILITY, X-LINKED 61; MRX61; RLIM-related syndromic intellectual disability; TOKAS; X-linked mental retardation 61
Parent terms: is a syndromic X-linked intellectual disability
Evidence codes: IEA electronic annotation

Associated genes (1):
- Rlim (ring finger protein, LIM domain interacting): implicated via orthology, IEA based on RLIM (Hsa)
